Relations of Homo sapiens CFI in curated interaction databases, through Pathway Commons

CFI interacts with AGPAT1 (BioGRID) [PMID 33961781]; ALB (IntAct) [PMID 21979047]; C3 (BioGRID/HPRD) [PMID 1401896, 8648130, 9291131]; CFH (IntAct/HPRD) [PMID 9291131, 17399790, 21930971, 21979047, 25305316]; CFHR1 (IntAct) [PMID 32034129]; CFHR4 (IntAct) [PMID 32034129]; CRP (IntAct) [PMID 21930971]; DYNC1I2 (BioGRID) [PMID 28718761]; ECM1 (IntAct/BioGRID) [PMID 26186194, 28514442]; GLP1R (BioGRID) [PMID 23864651]; JUP (BioGRID) [PMID 33961781]; KLK10 (BioGRID) [PMID 33961781]; ONECUT1 (BIND) [PMID 14988562]; POTEI (BioGRID) [PMID 33961781]; TRIM31 (BioGRID) [PMID 34650049]; ZRANB1 (BioGRID) [PMID 35944360].